# NOTCH T ALL DOWN PALOMERO

Organism: Homo sapiens
Source: SignatureDB (Staudt laboratory)

Genes (14):
CALM2, CDKN1B, COX7C, EDEM1, FAM117A, FIG4, GM2A, H2AC15, JARID2, PRORP, NDRG1, SPCS2, TMEM59, ZWINT
